Organism: Mus musculus
Source: DIANA-TarBase v9

Targets supported by HITS-CLIP (1):
Zfp280b

microRNA: mmu-miR-1970c-5p
